GOBP_POSITIVE_REGULATION_OF_LIPOPROTEIN_METABOLIC_PROCESS
Mus musculus, MSigDB 2026.2.Mm, GO biological process

positive regulation of lipoprotein metabolic process

Exact source: GO:0050747

Members (5):
Pik3c3 Pemt Rab3gap2 Rab3gap1 Svip
